Organism: Candida albicans SC5314
Source: Gene Ontology annotations
Aspect: cellular component
Evidence codes: IBA biological aspect of ancestor

Genes annotated directly (1):
- CAALFM_C402400CA (uncharacterized protein): part of, IBA

GO term: meiotic nuclear membrane microtubule tethering complex
A nuclear membrane protein complex which connects the nuclear outer and inner membranes together, and links links the nuclear lumen to cytoplasmic microtubules during meiosis.
Identifier: GO:0034993
Synonyms: LINC complex; LInker of Nucleoskeleton and Cytoskeleton complex; SUN-KASH complex
Parent terms: is a nuclear membrane microtubule tethering complex; part of microtubule organizing center attachment site
